phosphatidylinositol-4,5-bisphosphate 5-phosphatase activity
Drosophila melanogaster, Gene Ontology annotations

Catalysis of the reaction: 1-phosphatidyl-1D-myo-inositol 4,5-bisphosphate + H2O = 1-phosphatidyl-1D-myo-inositol 4-phosphate + phosphate.

Identifier: GO:0004439
Synonyms: PI(4,5)P2 5-phosphatase activity
Parent terms: is a phosphatidylinositol phosphate 5-phosphatase activity; is a phosphatidylinositol-4,5-bisphosphate phosphatase activity
Aspect: molecular function
Evidence codes: IBA biological aspect of ancestor; IEA electronic annotation; ISS sequence or structural similarity

Genes annotated directly (5):
- Synj (Synaptojanin): enables, IEA; ISS; IBA
- CG6805 (uncharacterized protein): enables, IBA
- INPP5E (Inositol polyphosphate 5-phosphatase E): enables, IEA; ISS
- Ocrl (Oculocerebrorenal syndrome of Lowe): enables, IBA
- CG9784 (uncharacterized protein): enables, IBA
